microRNA set: RP11-175O19.4
Species: Homo sapiens
Database: miEAA, NPInter mature

microRNAs (107):
- hsa-miR-103a-2-5p
- hsa-miR-106a-3p
- hsa-miR-1224-3p
- hsa-miR-1271-3p
- hsa-miR-1277-5p
- hsa-miR-1287-5p
- hsa-miR-1298-5p
- hsa-miR-1299
- hsa-miR-130a-3p
- hsa-miR-139-3p
- hsa-miR-140-3p
- hsa-miR-151a-3p
- hsa-miR-151b
- hsa-miR-155-3p
- hsa-miR-181a-2-3p
- hsa-miR-184
- hsa-miR-18a-3p
- hsa-miR-192-3p
- hsa-miR-1972
- hsa-miR-2114-3p
- hsa-miR-212-5p
- hsa-miR-215-5p
- hsa-miR-219a-2-3p
- hsa-miR-221-3p
- hsa-miR-23a-3p
- hsa-miR-23b-3p
- hsa-miR-23c
- hsa-miR-25-3p
- hsa-miR-28-3p
- hsa-miR-302c-3p
- hsa-miR-3065-3p
- hsa-miR-30e-3p
- hsa-miR-31-5p
- hsa-miR-3139
- hsa-miR-3155a
- hsa-miR-3155b
- hsa-miR-3163
- hsa-miR-3173-3p
- hsa-miR-3184-3p
- hsa-miR-320b
- hsa-miR-320c
- hsa-miR-320d
- hsa-miR-323a-3p
- hsa-miR-330-3p
- hsa-miR-335-3p
- hsa-miR-338-3p
- hsa-miR-339-5p
- hsa-miR-34a-3p
- hsa-miR-34c-5p
- hsa-miR-3617-3p
- hsa-miR-3622b-3p
- hsa-miR-365a-3p
- hsa-miR-365b-3p
- hsa-miR-3682-5p
- hsa-miR-374a-3p
- hsa-miR-374b-3p
- hsa-miR-379-3p
- hsa-miR-3914
- hsa-miR-3915
- hsa-miR-3929
- hsa-miR-4313
- hsa-miR-432-5p
- hsa-miR-4429
- hsa-miR-449a
- hsa-miR-449b-3p
- hsa-miR-4539
- hsa-miR-4652-3p
- hsa-miR-4653-3p
- hsa-miR-4680-3p
- hsa-miR-4728-3p
- hsa-miR-4769-3p
- hsa-miR-4789-3p
- hsa-miR-4794
- hsa-miR-485-3p
- hsa-miR-491-3p
- hsa-miR-5000-3p
- hsa-miR-5004-3p
- hsa-miR-501-3p
- hsa-miR-502-5p
- hsa-miR-532-3p
- hsa-miR-543
- hsa-miR-548a-3p
- hsa-miR-548ae-3p
- hsa-miR-548ah-3p
- hsa-miR-548aj-3p
- hsa-miR-548am-3p
- hsa-miR-548aq-3p
- hsa-miR-548at-5p
- hsa-miR-548p
- hsa-miR-548u
- hsa-miR-548w
- hsa-miR-548x-5p
- hsa-miR-5590-3p
- hsa-miR-561-3p
- hsa-miR-5683
- hsa-miR-5691
- hsa-miR-590-3p
- hsa-miR-635
- hsa-miR-665
- hsa-miR-670-5p
- hsa-miR-6884-5p
- hsa-miR-7-1-3p
- hsa-miR-7-2-3p
- hsa-miR-708-3p
- hsa-miR-764
- hsa-miR-875-3p
- hsa-miR-892c-3p
